Organism: Homo sapiens
Source: Enrichr library Tabula Sapiens
Set type: marker genes of a cell type
Resource: https://tabula-sapiens-portal.ds.czbiohub.org/

Genes (100):
ACTG1 ATP5F1E B2M CALR CYBA EEF1A1 EEF1B2 FAU FKBP11 FTL GAPDH H1-10 H2AZ1 H3-3B H4C3 HMGB1 HSP90B1 HSPA5 IGLL5 ISG20 JCHAIN MT-ATP6 MT-CO1 MT-CO2 MT-CO3
MT-CYB MT-ND1 MT-ND3 MT-ND4 MT-ND5 MTDH MYDGF MZB1 PDIA6 PPIA PPIB PTMA RACK1 RPL11 RPL12 RPL14 RPL15 RPL18 RPL18A RPL19 RPL21 RPL28 RPL29 RPL3 RPL30
RPL32 RPL35 RPL35A RPL36 RPL37 RPL37A RPL41 RPL5 RPL6 RPL7A RPL8 RPLP0 RPLP1 RPLP2 RPS11 RPS13 RPS14 RPS15 RPS15A RPS16 RPS18 RPS19 RPS2 RPS21 RPS23
RPS24 RPS26 RPS27A RPS28 RPS3 RPS3A RPS4X RPS5 RPS6 RPS7 RPS8 RPS9 SEC11C SEC61B SERF2 SSR3 SSR4 SUB1 TMSB10 TPT1 TUBA1B TXNDC5 UQCRH XBP1 YBX1

Set: Lymph Node-plasma Cell
